regulation of interleukin-6 production
Bos taurus, Gene Ontology annotations

Any process that modulates the frequency, rate, or extent of interleukin-6 production.

Identifier: GO:0032675
Synonyms: regulation of IL-6 production
Parent terms: is a regulation of cytokine production
Regulates: regulates interleukin-6 production
Child terms with annotated genes: negative regulation of interleukin-6 production (19); positive regulation of interleukin-6 production (45)
Aspect: biological process
Evidence codes: IEA electronic annotation

Genes annotated directly (1):
- CD47 (CD47 molecule): involved in, IEA

Further genes annotated to more specific terms (64):
AGER AKIRIN2 ARHGEF2 ARRB2 BPI C1QTNF3 C1QTNF4 CARD9 CD74 CLEC7A CYBA DHX9 ELF4 EREG F2R F2RL1 FOXJ1 GBA1 GHRL HSPD1 HYAL2 IFIH1 IFNG IL10 IL17A
IL17RC IL1B IL1RAP IL27RA IL6 IL6R INAVA IRAK3 LAPTM5 LBP LEP MAPK13 MAVS NCKAP1L NLRC3 NMB NMBR NOD2 NOS2 NR1H4 PLCG2 POU2AF1 PTPN22 PYCARD RAB7B
RIPK2 SELENOK SOCS5 SPHK2 SYK TGFB1 TICAM2 TIRAP TLR3 TLR9 TNFAIP3 TWIST1 WNT5A ZC3H12A
